# PE(18:2(9Z,12Z)/18:2(9Z,12Z))

Organism: Homo sapiens
Source: Harmonizome dataset HMDB Metabolites of Enzymes
Set type: metabolite
Association: protein-metabolite associations by manual literature curation
Measurement: association by literature curation

Genes (42):
ABHD4 ATP10A ATP10B ATP10D ATP11A ATP11B ATP11C ATP8A1 ATP8A2 ATP8B1 ATP8B2 ATP8B3 ATP8B4 ATP9A CEPT1 NAPEPLD PEBP1 PEBP4 PEMT PISD PLA2G10 PLA2G12B PLA2G1B PLA2G2D PLA2G2E
PLA2G2F PLA2G3 PLA2G4A PLA2G4B PLA2G5 PLA2G6 PLD1 PLD2 PLD3 PLD4 PLSCR1 PLSCR2 PLSCR3 PLSCR4 PLSCR5 PLTP SELENOI

Link: http://www.hmdb.ca/metabolites/HMDB09093
